Organism: Homo sapiens
Source: miEAA, NPInter precursor

microRNAs (1):
hsa-mir-24-1

microRNA set: NONHSAG048445
